Disease: autosomal recessive nonsyndromic deafness 28
Species: Rattus norvegicus
Database: Alliance of Genome Resources disease annotations
Description: An autosomal recessive nonsyndromic deafness that is characterized by prelingual onset with severe to profound, stable hearing loss and has material basis in mutation in the TRIOBP gene on chromosome 22q13.
Identifier: DOID:0110486
Synonyms: autosomal recessive deafness 28; autosomal recessive nonsyndromic hearing loss 28; DFNB28; TRIOBP-related condition; TRIOBP-related disorders
Parent terms: is a autosomal recessive nonsyndromic deafness
Evidence codes: IEA electronic annotation

Associated genes (1):
- Triobp (TRIO and F-actin binding protein): implicated via orthology, IEA based on TRIOBP (Hsa), Triobp (Mmu)
